Organism: Homo sapiens
Source: Harmonizome dataset HMDB Metabolites of Enzymes
Set type: metabolite
Association: protein-metabolite associations by manual literature curation
Measurement: association by literature curation

Genes (42):
ABHD4, ATP10A, ATP10B, ATP10D, ATP11A, ATP11B, ATP11C, ATP8A1, ATP8A2, ATP8B1, ATP8B2, ATP8B3, ATP8B4, ATP9A, CEPT1, NAPEPLD, PEBP1, PEBP4, PEMT, PISD, PLA2G10, PLA2G12B, PLA2G1B, PLA2G2D, PLA2G2E,
PLA2G2F, PLA2G3, PLA2G4A, PLA2G4B, PLA2G5, PLA2G6, PLD1, PLD2, PLD3, PLD4, PLSCR1, PLSCR2, PLSCR3, PLSCR4, PLSCR5, PLTP, SELENOI

Gene set: PE(20:1(11Z)/20:3(5Z,8Z,11Z))
Link: http://www.hmdb.ca/metabolites/HMDB09265
